# Monocyte, Intestine

Organism: Homo sapiens
Source: CellMarker 2.0
Tissue: Intestine
Condition: normal

Marker genes (4):
- CD14 (CD14 molecule): experiment (PMID 30670762, 33813036)
- C5AR1 (complement C5a receptor 1): reported as CD88; experiment (PMID 34566985)
- PTPRC (protein tyrosine phosphatase receptor type C): reported as CD45; experiment (PMID 34875227)
- CD68 (CD68 molecule): experiment (PMID 34412704)

Cell Ontology: CL:0000576
Papers: Two distinct colonic CD14 + subsets characterized by single-cell RNA profiling in Crohn's disease. Mucosal immunology 2019 (PMID 30670762) | Deep Analysis of the Peripheral Immune System in IBD Reveals New Insight in Disease Subtyping and Response to Monotherapy or Combination Therapy. Cellular and molecular gastroenterology and hepatology 2021 (PMID 33813036) | Experimental colitis promotes sustained, sex-dependent, T-cell-associated neuroinflammation and parkinsonian neuropathology. Acta neuropathologica communications 2021 (PMID 34412704) | Optimal Isolation Protocols for Examining and Interrogating Mononuclear Phagocytes From Human Intestinal Tissue. Frontiers in immunology 2021 (PMID 34566985) | Stem-like intestinal Th17 cells give rise to pathogenic effector T cells during autoimmunity. Cell 2021 (PMID 34875227)
